ZNF708 human tf ARCHS4 coexpression
Homo sapiens, Enrichr library ARCHS4 TFs Coexp

Set type: genes whose expression correlates most with the named gene across public RNA-seq samples
Resource: http://amp.pharm.mssm.edu/archs4

Genes (299):
ZNF677 RP3-449O17.1 CALM2 NOVA1 ADCY10P1 LHX6 CTD-3006G17.2 RP11-153M7.3 PRR19 ZNF253 DCC CEP170 NDUFA5 BAZ2B ZNF829 PAK5 DELEC1 ZNF626 CSPG4P12 GPHRA TMEM105 ZBTB8B PCDHA12 SCN3A BLOC1S6
RFX3 TAS2R12P PPP1R9A ORC4 MTMR9 SOX4 LUC7L GTF2IRD2 C4orf36 RP1-308E4.1 AC011155.1 LHX8 ZNF506 AC129778.2 SLC52A1 STMN1 ZNF850 NPFFR1 MAP2 C1orf167 ZNF529 SESTD1 ST8SIA2 TMEM169 ZNF268
ZNF766 CLHC1 PKD1L2 RP11-379K17.5 MTRNR2L12 ZFP82 CXADR CCDC90B ZNF462 MORC4 KIF3A XKR9 NOL4 SERBP1P3 GSTA4 GRK4 ZNF573 BTBD17 STAC2 NBPF6 ZNF564 MTF2 ARMCX5 EPS15P1 ZNF737
ANKRD36 ZNF883 APC LHFPL5 CRB1 ZNF714 RP11-478B9.2 ELAVL2 ZFP14 GRM6 MARK1 HDAC2 CTD-2537I9.19 MRPL42 TNRC6B MORF4L1 CIART LYPD5 TUBB3 KLF8 OR7D2 PAPOLG ATF7IP CSRNP3 STRC
RP11-286N22.8 RP11-1084A12.1 AP006285.2 ASB3 ASTN2 GDAP1 RP11-460E7.8 DLL1 HNRNPH2 IPO5P1 ZNF287 CTD-2542C24.2 AMN1 AKAP9 SOX11 AC004824.2 EIF1B ZNF254 ZNF713 ANKRD12 CD200 CTC-281F24.3 ZNF559 CSTPP1 ZNF665
TIA1 SRP9 LRTOMT RP11-526D8.11 ZNF891 ALG11 GTF2IP7 DRC8 ZNF814 TBX19 ZNF226 ZNF716 MAGED4B KIR3DX1 KATNBL1 TAGLN3 ZNF451 TRIM36 SLC25A5P1 VEZT BCLAF3 MPPED2 ST18 ZNF347 DZANK1
ERV3-1 RP11-15G8.1 SNTG1 DEFB109A MBD5 HSPA8P9 PCDHB9 KLHL24 C18orf32 SBNO1 FAM221A ATAD2B ATRX DNAJC24 PCDHGA8 ZNF383 PGAP1 SRGAP3 TPTE2P2 VBP1 ZDHHC15 SUMO2 C2orf92 ODF2L ANKRD36B
ZNF100 HSF2 RSPRY1 RUFY2 ZNF397 BTF3L4 UBE2V2 WSB1 HCAR1 CIMIP5 FNBP1L RCN2 IFT81 ZNF382 ZNF738 KB-1980E6.2 ZNF292 YWHAQP5 RP5-1000K24.2 PCDHB2 ZNF431 AP006285.1 ZNF273 DDX5 ZNF793
TTC3 AC110926.4 F2RL3 PCDHGA6 INSL6 AP4S1 SLC44A5 LRRC49 ATP6AP1L RO60 TUBA1A ZNF43 DAAM1 ZNF260 SOX6 ZNF562 MAP1B ZNF195 KLK8 WNK3 SLC71A3P SPATA6L ANKRD20A2P FRK TSLIG3C
FAM86MP ARMH4 ADAMTSL3 TBCK SSBP2 MFAP1P1 CTTNBP2NL RP11-646I6.3 MCF2L2 NREP C2orf81 AC005077.8 ZNF37A LCOR ZNF426 TUT4 XKR5 PIK3R3 KDM5B OTUD6A GYG2P1 DMAC2L FSIP2 UNGP1 RPGRIP1L
LDHAL6CP NYAP2 FGF22 CHD7 ZNF141 ZNF480 KMT2E GLB1L3 KLHL7 FZD3 GUSBP1 CHRM5 ZNF791 TRIM73 PPIP5K2 XPO6P1 OLA1P3 ZNF813 SIAH3 GRIA4 LASP1NB ARID4B FAM227A GRM7 JAKMIP2
FIGN BRWD1 RP11-77H9.1 OFD1P6Y PCDH11Y PCDHA10 RP11-307A17.2 LINC02210 DOCK8-AS1 AC004824.1 SANBR PHB1P8 IZUMO2 ZNF8 TSPAN10 ZNF69 TMEM213 MLLT11 RP11-174O3.3 ZNF583 LYSMD1 ZNF969P TMSB15A TLL2
